purine nucleoside transmembrane transport
Xenopus tropicalis, Gene Ontology annotations

The process in which a purine nucleoside is transported across a membrane. A purine nucleoside is a purine base covalently bonded to a ribose or deoxyribose sugar.

Identifier: GO:0015860
Synonyms: purine nucleoside membrane transport
Parent terms: is a purine-containing compound transmembrane transport; is a nucleoside transmembrane transport
Aspect: biological process
Evidence codes: IBA biological aspect of ancestor

Genes annotated directly (1):
- slc28a3 (solute carrier family 28 (concentrative nucleoside transporter), member 3): involved in, IBA
